# Sulfentrazone

Organism: Homo sapiens
Source: DSigDB
Evidence: PubChem bioassay activity

Targets (1):
- ESR1 (estrogen receptor 1): Potency 35.4813 uM
